Organism: Homo sapiens
Source: Enrichr library Rare Diseases AutoRIF Gene Lists
Set type: genes associated with a disease
Resource: https://amp.pharm.mssm.edu/geneshot/

Genes (10):
BID CD4 CTNS MGA MOCOS NMS SLC22A12 SLC2A9 TYR XDH

Set: Xanthinuria type 1
